sensitive to bortezomib (part 2 of 2)
Schizosaccharomyces pombe, PomBase single-locus phenotype annotations

A phenotype observed in the vegetative growth phase of the life cycle in which cells show increased sensitivity to bortezomib. Cells stop growing (and may die) at a concentration of bortezomib that allows wild type cells to grow.

Identifier: FYPO:0001701
Synonyms: hypersensitive to bortezomib; sensitive to bortezomib during vegetative growth; sensitive to Velcade
Parent terms: is a increased sensitivity to chemical during vegetative growth

Genes whose perturbation gives this phenotype, continued:
- npp106: npp106delta (deletion, cell growth assay) PMID:37787768; npp106delta (deletion, cell growth assay) PMID:21760946
- ilv6: ilv6delta (deletion, cell growth assay) PMID:37787768
- hht1: hht1delta (deletion, cell growth assay) PMID:34984977
- pef1: pef1delta (deletion, cell growth assay) PMID:34984977; pef1delta (deletion, cell growth assay) PMID:21760946
- rpl1702: rpl1702delta (deletion, cell growth assay) PMID:21760946
- sec28: sec28delta (deletion, cell growth assay) PMID:37787768; sec28delta (deletion, cell growth assay) PMID:21760946
- trt1: trt1delta (deletion, cell growth assay) PMID:21760946
- imp1: imp1delta (deletion, cell growth assay) PMID:21760946
- liz1: liz1delta (deletion, cell growth assay) PMID:37787768
- ysp2: ysp2delta (deletion, cell growth assay) PMID:21760946
- knh2: knh2delta (deletion, cell growth assay) PMID:37787768
- spn4: spn4delta (deletion, cell growth assay) PMID:37787768
- csx1: csx1delta (deletion, cell growth assay) PMID:37787768
- vps25: vps25delta (deletion, cell growth assay) PMID:37787768
- SPOM_SPBC1271.05C: SPBC1271.05cdelta (deletion, cell growth assay) PMID:21760946
- ght5: ght5delta (deletion, cell growth assay) PMID:37787768
- kgd1: kgd1delta (deletion, cell growth assay) PMID:34984977; kgd1delta (deletion, cell growth assay) PMID:37787768
- rpl901: rpl901delta (deletion, cell growth assay) PMID:37787768
- SPOM_SPBP4H10.16C: SPBP4H10.16cdelta (deletion, cell growth assay) PMID:21760946
- shd1: shd1delta (deletion, cell growth assay) PMID:34984977
- rrp14: rrp14delta (deletion, cell growth assay) PMID:21760946
- SPOM_SPAC1805.14: SPAC1805.14delta (deletion, cell growth assay) PMID:21760946
- pgt1: pgt1delta (deletion, cell growth assay) PMID:21760946
- rpl4101: rpl4101delta (deletion, cell growth assay) PMID:21760946
- pli1: pli1delta (deletion, cell growth assay) PMID:21760946
- arp6: arp6delta (deletion, cell growth assay) PMID:37787768
- clr4 (histone lysine H3-K9 methyltransferase (Suv39) Clr4): clr4delta (deletion, cell growth assay) PMID:21760946
- mrpl1: mrpl1delta (deletion, cell growth assay) PMID:34984977; mrpl1delta (deletion, cell growth assay) PMID:21760946
- alg6: alg6delta (deletion, cell growth assay) PMID:21760946
- ski2 (Ski complex RNA helicase Ski2): ski2delta (deletion, cell growth assay) PMID:37787768; ski2delta (deletion, cell growth assay) PMID:21760946
- apl1: apl1delta (deletion, cell growth assay) PMID:34984977; apl1delta (deletion, cell growth assay) PMID:37787768
- htr11: htr11delta (deletion, cell growth assay) PMID:21760946
- SPOM_SPBC18E5.10 (Fe-sulfur cluster assembly protein): SPBC18E5.10delta (deletion, cell growth assay) PMID:34984977; SPBC18E5.10delta (deletion, cell growth assay) PMID:37787768
- eos1: eos1delta (deletion, cell growth assay) PMID:37787768
- csk1: csk1delta (deletion, cell growth assay) PMID:37787768
- kti12: kti12delta (deletion, cell growth assay) PMID:21760946
- mug165: mug165delta (deletion, cell growth assay) PMID:37787768
- cut8: cut8delta (deletion, cell growth assay) PMID:21760946
- cph1: cph1delta (deletion, cell growth assay) PMID:37787768
- clg1: clg1delta (deletion, cell growth assay) PMID:34984977; clg1delta (deletion, cell growth assay) PMID:37787768; clg1delta (deletion, cell growth assay) PMID:21760946
- psg1: psg1delta (deletion, cell growth assay) PMID:37787768
- rpl1201: rpl1201delta (deletion, cell growth assay) PMID:37787768
- rpl803: rpl803delta (deletion, cell growth assay) PMID:21760946
- spc34: spc34delta (deletion, cell growth assay) PMID:37787768
- rpl2801: rpl2801delta (deletion, cell growth assay) PMID:21760946
- wsc1: wsc1delta (deletion, cell growth assay) PMID:37787768
- elp1: elp1delta (deletion, cell growth assay) PMID:34984977
- atg1803: atg1803delta (deletion, cell growth assay) PMID:21760946
- rpa12 (DNA-directed RNA polymerase I core subunit Rpa12): rpa12delta (deletion, cell growth assay) PMID:37787768
- rex3 (exonuclease Rex3): rex3delta (deletion, cell growth assay) PMID:21760946
- SPOM_SPAC922.05C: SPAC922.05cdelta (deletion, cell growth assay) PMID:21760946
- wee1: wee1delta (deletion, cell growth assay) PMID:37787768
- srb11: srb11delta (deletion, cell growth assay) PMID:21760946
- ape4: ape4delta (deletion, cell growth assay) PMID:21760946
- SPOM_SPAC3G6.05: mpv17delta (deletion, cell growth assay) PMID:21760946
- snz1: snz1delta (deletion, cell growth assay) PMID:21760946
- SPOM_SPAC977.14C: SPAC977.14cdelta (deletion, cell growth assay) PMID:21760946
- tma23: tma23delta (deletion, cell growth assay) PMID:21760946
- irc6: irc6delta (deletion, cell growth assay) PMID:21760946
- ppk33: ppk33delta (deletion, cell growth assay) PMID:21760946
- hip4 (histone H3.3-H4 chaperone, HIR complex subunit Hip4): hip4delta (deletion, cell growth assay) PMID:37787768; hip4delta (deletion, cell growth assay) PMID:21760946
- ilv3: ilv3delta (deletion, cell growth assay) PMID:37787768
- fab1: fab1delta (deletion, cell growth assay) PMID:37787768
- exo2: exo2delta (deletion, cell growth assay) PMID:21760946
- win1: win1delta (deletion, cell growth assay) PMID:37787768
- nts1: nts1delta (deletion, cell growth assay) PMID:37787768
- caa1: caa1delta (deletion, cell growth assay) PMID:21760946
- rpp101: rpp101delta (deletion, cell growth assay) PMID:37787768
- tif310: tif310delta (deletion, cell growth assay) PMID:34984977
- kin1: kin1delta (deletion, cell growth assay) PMID:37787768; kin1delta (deletion, cell growth assay) PMID:21760946
- ipk1 (inositol 1,3,4,5,6-pentakisphosphate (IP5) kinase): ipk1delta (deletion, cell growth assay) PMID:37787768
- cbs2: cbs2delta (deletion, cell growth assay) PMID:37787768
- lys3: lys3delta (deletion, cell growth assay) PMID:37787768
- thi2: thi2delta (deletion, cell growth assay) PMID:37787768
- rps2402 (40S ribosomal protein eS24): rps2402delta (deletion, cell growth assay) PMID:34984977
- gid2: gid2delta (deletion, cell growth assay) PMID:37787768
- met16: met16delta (deletion, cell growth assay) PMID:21760946
- rps1702: rps1702delta (deletion, cell growth assay) PMID:21760946
- ekc1: ekc1delta (deletion, cell growth assay) PMID:21760946
- erg32: erg32delta (deletion, cell growth assay) PMID:37787768
- SPOM_SPAC27E2.03C: ola1delta (deletion, cell growth assay) PMID:34984977
- SPOM_SPAC513.04: SPAC513.04delta (deletion, cell growth assay) PMID:21760946
- rps902: rps902delta (deletion, cell growth assay) PMID:21760946
- ubi1: ubi1delta (deletion, cell growth assay) PMID:21760946
- ker1: ker1delta (deletion, cell growth assay) PMID:21760946
- rdl2 (thiosulfate sulfurtransferase Rdl2): rdl2delta (deletion, cell growth assay) PMID:37787768
- SPOM_SPAC9.02C: SPAC9.02cdelta (deletion, cell growth assay) PMID:37787768; SPAC9.02cdelta (deletion, cell growth assay) PMID:21760946
- ilv1: ilv1delta (deletion, cell growth assay) PMID:21760946
- SPOM_SPAC1071.09C: djc9delta (deletion, cell growth assay) PMID:37787768
- oca8: oca8delta (deletion, cell growth assay) PMID:37787768
- srs2: srs2delta (deletion, cell growth assay) PMID:37787768
- rps403: rps403delta (deletion, cell growth assay) PMID:21760946
- rpl3801: rpl3801delta (deletion, cell growth assay) PMID:21760946
- utp502: utp502delta (deletion, cell growth assay) PMID:21760946
- puf1 (RNA-binding protein): puf1delta (deletion, cell growth assay) PMID:21760946
- hta1: hta1delta (deletion, cell growth assay) PMID:37787768
- irc3: irc3delta (deletion, cell growth assay) PMID:21760946
- asl1: asl1delta (deletion, cell growth assay) PMID:21760946
- erg5 (C-22 sterol desaturase Erg5): erg5delta (deletion, cell growth assay) PMID:37787768; erg5delta (deletion, cell growth assay) PMID:21760946
- SPOM_SPAC9G1.07: SPAC9G1.07delta (deletion, cell growth assay) PMID:37787768
- rpl3601: rpl3601delta (deletion, cell growth assay) PMID:37787768
- mrc1: mrc1delta (deletion, cell growth assay) PMID:34984977
- red1: red1delta (deletion, cell growth assay) PMID:37787768
- abp2: abp2delta (deletion, cell growth assay) PMID:34984977
- sck1: sck1delta (deletion, cell growth assay) PMID:34984977
- vta1: vta1delta (deletion, cell growth assay) PMID:34984977
- ryh1: ryh1delta (deletion, cell growth assay) PMID:21760946
- sgf73: sgf73delta (deletion, cell growth assay) PMID:21760946
- ppr2: ppr2delta (deletion, cell growth assay) PMID:37787768
- cms1: cms1delta (deletion, cell growth assay) PMID:21760946
- SPOM_SPAC644.09: SPAC644.09delta (deletion, cell growth assay) PMID:37787768
- rpp103: rpp103delta (deletion, cell growth assay) PMID:37787768
- rnc1 (RNA-binding protein Rnc1): rnc1delta (deletion, cell growth assay) PMID:37787768
- ell1: ell1delta (deletion, cell growth assay) PMID:21760946
- SPOM_SPAC22H10.02 (uncharacterized protein): SPAC22H10.02delta (deletion, cell growth assay) PMID:21760946
- eaf7: eaf7delta (deletion, cell growth assay) PMID:37787768
- tra1 (SAGA complex, phosphatidylinositol pseudokinase subunit Tra1): tra1delta (deletion, cell growth assay) PMID:37787768
- gpx1 (H2O2 scavenger glutathione peroxidase Gpx1): gpx1delta (deletion, cell growth assay) PMID:21760946
- shr3: shr3delta (deletion, cell growth assay) PMID:21760946
- ubp14: ubp14delta (deletion, cell growth assay) PMID:37787768; ubp14delta (deletion, cell growth assay) PMID:21760946
- hhp2: hhp2delta (deletion, cell growth assay) PMID:37787768
- swd3: swd3delta (deletion, cell growth assay) PMID:21760946
- cgs2: cgs2delta (deletion, cell growth assay) PMID:37787768; cgs2delta (deletion, cell growth assay) PMID:21760946
- tif308: tif308delta (deletion, cell growth assay) PMID:34984977
- mcl1: mcl1delta (deletion, cell growth assay) PMID:21760946
- ubc16: pex4delta (deletion, cell growth assay) PMID:21760946
- rad54: rad54delta (deletion, cell growth assay) PMID:21760946
- bst1 (GPI inositol deacylase): bst1delta (deletion, cell growth assay) PMID:37787768
- dad2: dad2delta (deletion, cell growth assay) PMID:34984977; dad2delta (deletion, cell growth assay) PMID:21760946
- zds1: zds1delta (deletion, cell growth assay) PMID:21760946
- rpl1101: rpl1101delta (deletion, cell growth assay) PMID:37787768
- ngl1: ngl1delta (deletion, cell growth assay) PMID:21760946
- rpl2401: rpl2401delta (deletion, cell growth assay) PMID:37787768
- bfr1: bfr1delta (deletion, cell growth assay) PMID:37787768
- pre6: pre6delta (deletion, cell growth assay) PMID:37787768
- nrm1: nrm1delta (deletion, cell growth assay) PMID:37787768
- apm4: apm4delta (deletion, cell growth assay) PMID:37787768
- dbl2: dbl2delta (deletion, cell growth assay) PMID:34984977
- SPOM_SPBC16H5.12C: SPBC16H5.12cdelta (deletion, cell growth assay) PMID:21760946
- oca2: oca2delta (deletion, cell growth assay) PMID:37787768
- fep1: fep1delta (deletion, cell growth assay) PMID:37787768
- SPOM_SPAC4H3.03C: SPAC4H3.03cdelta (deletion, cell growth assay) PMID:21760946
- caf1: caf1delta (deletion, cell growth assay) PMID:37787768
- ppt1: ppt1delta (deletion, cell growth assay) PMID:21760946
- dcn1: dcn1delta (deletion, cell growth assay) PMID:21760946
- cmc2: cmc1delta (deletion, cell growth assay) PMID:37787768
- pfl8: pfl8delta (deletion, cell growth assay) PMID:34984977; pfl8delta (deletion, cell growth assay) PMID:37787768
- aps2: aps2delta (deletion, cell growth assay) PMID:37787768
- SPOM_SPCC306.11: SPCC306.11delta (deletion, cell growth assay) PMID:21760946
- rpl501 (60S ribosomal protein uL18): rpl501delta (deletion, cell growth assay) PMID:37787768; rpl501delta (deletion, cell growth assay) PMID:21760946
- mbx1: mbx1delta (deletion, cell growth assay) PMID:37787768
- idh2: idh2delta (deletion, cell growth assay) PMID:21760946
- hal3: hal3delta (deletion, cell growth assay) PMID:37787768
- agn1: agn1delta (deletion, cell growth assay) PMID:37787768
- yaf9: yaf9delta (deletion, cell growth assay) PMID:37787768
- tsp0: tsp0delta (deletion, cell growth assay) PMID:21760946
- bdf1: bdf1delta (deletion, cell growth assay) PMID:37787768
- rpl4301: rpl4301delta (deletion, cell growth assay) PMID:21760946
- ubp16: ubp16delta (deletion, cell growth assay) PMID:21760946
- hap2: hap2delta (deletion, cell growth assay) PMID:21760946
- rlc1: rlc1delta (deletion, cell growth assay) PMID:37787768
- dph6: dph6delta (deletion, cell growth assay) PMID:37787768
- kap123: kap123delta (deletion, cell growth assay) PMID:21760946
- tsr402: tsr402delta (deletion, cell growth assay) PMID:21760946
- hrd3: hrd3delta (deletion, cell growth assay) PMID:21760946
- ace2: ace2delta (deletion, cell growth assay) PMID:21760946
- rad24: rad24delta (deletion, cell growth assay) PMID:21760946
- sod2: sod2delta (deletion, cell growth assay) PMID:37787768
- pib2 (zf-FYVE type zinc finger protein and glutamine sensor Pib2): pib2delta (deletion, cell growth assay) PMID:37787768
- hhf2: hhf2delta (deletion, cell growth assay) PMID:21760946
- exg3 (cell wall glucan 1,3-beta-glucosidase Exg3): exg3delta (deletion, cell growth assay) PMID:21760946
- erg28 (Erg28 protein): erg28delta (deletion, cell growth assay) PMID:21760946
- itt1: itt1delta (deletion, cell growth assay) PMID:37787768
- atg20: atg20delta (deletion, cell growth assay) PMID:34984977
- hsp104: hsp104delta (deletion, cell growth assay) PMID:34984977
- myp2: myp2delta (deletion, cell growth assay) PMID:37787768
- pre9: pre9delta (deletion, cell growth assay) PMID:37787768
- dip1: dip1delta (deletion, cell growth assay) PMID:37787768
- rtn1: rtn1delta (deletion, cell growth assay) PMID:21760946
- fil1: fil1delta (deletion, cell growth assay) PMID:37787768
- apc15: apc15delta (deletion, cell growth assay) PMID:37787768
- SPOM_SPBC1861.05: SPBC1861.05delta (deletion, cell growth assay) PMID:37787768
- pds5: pds5delta (deletion, cell growth assay) PMID:21760946
- med6: med6delta (deletion, cell growth assay) PMID:37787768
- swi3: swi3delta (deletion, cell growth assay) PMID:21760946
- rps401: rps401delta (deletion, cell growth assay) PMID:37787768
- mfm2: mfm2delta (deletion, cell growth assay) PMID:21760946
- rpl1102: rpl1102delta (deletion, cell growth assay) PMID:21760946
- SPOM_SPCC63.06: wdr89delta (deletion, cell growth assay) PMID:34984977
- wis1: wis1delta (deletion, cell growth assay) PMID:34984977
- plb3: plb3delta (deletion, cell growth assay) PMID:37787768
- apt1: apt1delta (deletion, cell growth assay) PMID:21760946
- atp14: atp14delta (deletion, cell growth assay) PMID:21760946
- tea2 (kinesin family plus-end directed microtubule motor Tea2): tea2delta (deletion, cell growth assay) PMID:21760946
- iec3: iec3delta (deletion, cell growth assay) PMID:37787768
- rpa34: rpa34delta (deletion, cell growth assay) PMID:37787768
- mug130: mug130delta (deletion, cell growth assay) PMID:21760946
- rpl3702: rpl3702delta (deletion, cell growth assay) PMID:37787768; rpl3702delta (deletion, cell growth assay) PMID:21760946
- cyr1: cyr1delta (deletion, cell growth assay) PMID:37787768
- SPOM_SPBC15C4.06C: rnf181delta (deletion, cell growth assay) PMID:21760946
- psg2: psg2delta (deletion, cell growth assay) PMID:37787768
- pdp1: pdp1delta (deletion, cell growth assay) PMID:37787768
- SPOM_SPAC27E2.11C: SPAC27E2.11cdelta (deletion, cell growth assay) PMID:37787768
- ypa2: ypa2delta (deletion, cell growth assay) PMID:21760946
- apl2: apl2delta (deletion, cell growth assay) PMID:21760946
- ofd1: ofd1delta (deletion, cell growth assay) PMID:21760946
- gga22 (adaptin): gga22delta (deletion, cell growth assay) PMID:21760946
- mlo3: mlo3delta (deletion, cell growth assay) PMID:21760946
- SPOM_SPBC8E4.05C: SPBC8E4.05cdelta (deletion, cell growth assay) PMID:21760946
- tyw1: tyw1delta (deletion, cell growth assay) PMID:21760946
- sif3: sif3delta (deletion, cell growth assay) PMID:37787768
- pfa3: pfa3delta (deletion, cell growth assay) PMID:21760946
- gyp1 (GTPase-activating protein Gyp1): gyp1delta (deletion, cell growth assay) PMID:21760946
- rpl3602: rpl3602delta (deletion, cell growth assay) PMID:37787768
- sgp1: sgp1delta (deletion, cell growth assay) PMID:37787768
- tma20: tma20delta (deletion, cell growth assay) PMID:37787768
- spt6: spt6delta (deletion, cell growth assay) PMID:37787768
- SPOM_SPCC1494.08C (uncharacterized protein): SPCC1494.08cdelta (deletion, cell growth assay) PMID:34984977
- rpl35A02: rpl35A02delta (deletion, cell growth assay) PMID:37787768
- adh1: adh1delta (deletion, cell growth assay) PMID:34984977
- aly3 (arrestin-related substrate adaptor Aly3): aly3delta (deletion, cell growth assay) PMID:21760946
- rps2801: rps2801delta (deletion, cell growth assay) PMID:37787768
- ies6: ies6delta (deletion, cell growth assay) PMID:37787768
- rav1 (RAVE complex subunit Rav1): rav1delta (deletion, cell growth assay) PMID:37787768
- elc1: elc1delta (deletion, cell growth assay) PMID:21760946
- cue2: cue2delta (deletion, cell growth assay) PMID:21760946
- arb2: arb2delta (deletion, cell growth assay) PMID:21760946
- rps1502: rps1502delta (deletion, cell growth assay) PMID:34984977
- pac3: pac3delta (deletion, cell growth assay) PMID:37787768
- pxl1: pxl1delta (deletion, cell growth assay) PMID:37787768
- psk1: psk1delta (deletion, cell growth assay) PMID:21760946
